GO term: CDP-choline pathway
Species: Xenopus laevis
Database: Gene Ontology annotations
Description: The phosphatidylcholine biosynthetic process that begins with the phosphorylation of choline and ends with the combination of CDP-choline with diacylglycerol to form phosphatidylcholine.
Identifier: GO:0006657
Synonyms: Kennedy pathway; phosphatidylcholine biosynthesis from choline
Parent terms: is a phosphatidylcholine biosynthetic process
Aspect: biological process
Evidence codes: IEA electronic annotation

Genes annotated directly (2):
- pcyt1a.L (phosphate cytidylyltransferase 1A, choline L homeolog): acts upstream of or within, IEA
- pcyt1b.S (phosphate cytidylyltransferase 1B, choline S homeolog): acts upstream of or within, IEA
